Organism: Homo sapiens
Source: Enrichr library Rummagene kinases
Set type: gene sets mined from supplementary tables of open-access papers
Resource: https://rummagene.com/

Genes (34):
AP5Z1 ATOSB KIF15 KIF23 KISS1 KLF13 KLF15 KLF4 KLF7 KLHL21 KNTC1 KRT7 KRT8 KRT80 KRT81 KRT86 KYNU LACC1 LAMA1 LAMA5 LAMB1 LAMC2 LAMP3 LAPTM5 LEF1
LFNG LGALS12 LGR4 LIMCH1 LMF1 LMF2 LMNB2 MINAR1 P3H2

Set: PMC10313451-NIHMS1821833-supplement-Supplementary Material.pdf-64-KDR KDR
Study: PMC10313451
